Organism: Homo sapiens
Source: CellMarker 2.0
Tissue: Sputum
Condition: normal

Marker genes (5):
- CD300E (CD300e molecule): experiment (PMID 32603604)
- CD93 (CD93 molecule): experiment (PMID 32603604)
- FCN1 (ficolin 1): experiment (PMID 32603604)
- NLRP3 (NLR family pyrin domain containing 3): experiment (PMID 32603604)
- VCAN (versican): experiment (PMID 32603604)

Cell type: Monocyte, Sputum
Cell Ontology: CL:0000576
Papers: Single-Cell Transcriptional Archetypes of Airway Inflammation in Cystic Fibrosis. American journal of respiratory and critical care medicine 2020 (PMID 32603604)
